Organism: Homo sapiens
Source: Enrichr library Rare Diseases GeneRIF ARCHS4 Predictions
Set type: genes associated with a disease
Resource: https://www.ncbi.nlm.nih.gov/gene/about-generif

Genes (200):
ACOD1, ACP5, ADORA2A, ADPRH, ADRA2B, AIF1, AMPD3, APOBEC3C, APOL2, ARHGAP31, BATF, BCL2A1, BCL3, BST2, C1QA, C1QC, C3AR1, CAPG, CCL2, CCL3, CCL3L1, CCL3L3, CCL4, CCL4L2, CCR1,
CCR5, CCRL2, CD163, CD274, CD4, CD40, CD68, CD74, CD80, CD83, CD84, CD86, CEBPB, CH17-8C20.5, CH507-9B2.1, CLCF1, CMPK2, COXFA4L3, CREG1, CSF1, CTSB, CTSD, CTSL, CTSZ, CXCL2,
CXCL3, CXCL8, CYP27B1, DHX58, DRAM1, DUSP2, DUSP5, EHD1, EMILIN2, EPOP, FCAMR, FCER1G, FCGRT, FFAR3, FLVCR2, FNIP2, FOLR2, FPR3, FTL, FUCA1, GBP2, GM2A, GPR132, GPR84, GRN,
HAVCR2, HEXB, HLA-DMA, HLA-DPB1, HLA-DRB3, ICAM1, IER3, IFI30, IFI35, IFIH1, IFNB1, IGFLR1, IL10, IL10RA, IL15RA, IL1B, IL1RN, IL27, INSIG1, IRAK2, IRF5, IRF7, ISG15, ISG20, KCNJ5-AS1,
KCNK13, KCNN4, KMO, LACTB, LAP3, LAPTM5, LGALS9, LGMN, LILRB1, LILRB2, LILRB4, LILRB5, LY96, MAN2B1, MAP3K8, METRNL, MGAT1, MMP19, MMP9, MOB3C, MREG, MS4A4A, MSC, MSR1, NEURL3,
NFKB1, NFKB2, NFKBIE, NINJ1, NIPAL4, NPC2, NPL, NR1H3, OASL, OCSTAMP, OSCAR, P2RX7, PFKFB3, PIK3AP1, PIK3R5, PILRA, PIM3, PKD2L1, PLA2G7, PLAUR, PLEK, PSAP, PSTPIP2, PTGS2, PTPN1,
RAB20, RAB7B, RASL11A, RELB, RNASE1, RNF19B, RP11-12A2.1, RSAD2, SAMSN1, SERPINB2, SERPINB8, SIGLEC1, SLAMF1, SLAMF7, SLC15A3, SLC2A6, SLC43A3, SLC49A3, SOCS1, SOCS3, SOD2, SPHK1, SPSB1, SQOR, SRC,
STAB1, STAT5A, TFEC, TICAM1, TM4SF19, TM4SF19-DYNLT2B, TMEM106A, TNF, TNFAIP2, TNFAIP8, TNFRSF1B, TNFSF9, TNIP1, TNIP3, TOM1, TRAF1, TREM2, TRIM21, TRIP10, TSPAN33, TYROBP, USP12, VAMP8, VSIG4, ZC3H12A

Gene set: Papillon Lefevre syndrome
